Hepatitis C virus HCV-476: curated Gene Ontology annotations
Source: UniProt-GOA
Evidence codes: ISS sequence or structural similarity

host cell cytoplasm (cellular component, GO:0030430)
- Q01404 (Genome polyprotein): located in, ISS

host cell endoplasmic reticulum membrane (cellular component, GO:0044167)
- Q01404: located in, ISS

host cell lipid droplet (cellular component, GO:0044186)
- Q01404: located in, ISS

host cell mitochondrial membrane (cellular component, GO:0044191)
- Q01404: located in, ISS

host cell nucleus (cellular component, GO:0042025)
- Q01404: located in, ISS
